# pyrimidine-containing compound biosynthetic process

Organism: Schizosaccharomyces pombe
Source: Gene Ontology annotations
Aspect: biological process
Evidence codes: IEA electronic annotation

The chemical reactions and pathways resulting in the formation of a pyrimidine-containing compound, i.e. any compound that contains pyrimidine or a formal derivative thereof.

Genes annotated directly (1):
- ura4 (orotidine 5'-phosphate decarboxylase Ura4): involved in, IEA

Further genes annotated to more specific terms (34):
arg5 cdc22 cdd1 cts1 dcd1 dut1 hal3 ndk1 nmt1 pho4 pud1 spd1 SPOM_SPAC1B3.01C SPOM_SPCC1020.07 SPOM_SPCC18B5.05C SPOM_SPCC965.14C suc22 thi2 thi20 thi201 thi4 tmp1 tnr3 uck2 ura1
ura2 ura3 ura5 ura6 urg2 urh1 urh2 urk1 yfh7

Identifier: GO:0072528
Synonyms: pyrimidine and derivative biosynthetic process; pyrimidine-containing compound anabolism; pyrimidine-containing compound biosynthesis; pyrimidine-containing compound formation; pyrimidine-containing compound synthesis
Parent terms: is a biosynthetic process; is a pyrimidine-containing compound metabolic process
Child terms with annotated genes: pyrimidine nucleotide biosynthetic process (21); pyrimidine-containing compound salvage (12); pyrimidine nucleobase biosynthetic process (9); thiamine-containing compound biosynthetic process (8); pyrimidine nucleoside biosynthetic process (4)
